Organism: Rattus norvegicus
Source: Gene Ontology annotations
Aspect: biological process
Evidence codes: IBA biological aspect of ancestor; IDA direct assay; ISO sequence orthology

Genes annotated directly (4):
- Ptger3 (prostaglandin E receptor 3): involved in, IDA PMID:15961884; IBA
- Gpr39 (G protein-coupled receptor 39): acts upstream of or within, ISO
- Tff2 (trefoil factor 2): acts upstream of or within, ISO | involved in, IBA
- Nmu (neuromedin U): involved in, IDA PMID:12584108

Further genes annotated to more specific terms (1):
Sct

GO term: negative regulation of gastric acid secretion
Any process that decreases the rate frequency or extent of gastric secretion. Gastric secretion is the regulated release of gastric acid (hydrochloric acid) by parietal or oxyntic cells during digestion.
Identifier: GO:0060455
Parent terms: is a negative regulation of secretion; is a regulation of gastric acid secretion; is a negative regulation of digestive system process
Regulates: negatively regulates gastric acid secretion
Child terms with annotated genes: negative regulation of gastrin-induced gastric acid secretion (1)
